iModulon: FMN iModulon
Species: Staphylococcus aureus USA300
Database: iModulonDB, dataset staph_precise165
Regulator: FMN
Function: Misc. Metabolism
Category: regulatory
Overlap with the known regulon: precision 83%, recall 100%
Method: independent component analysis of an RNA expression compendium
Expression variance explained: 0.40%

Member genes:
- ribU (USA300HOU_RS07610): hypothetical protein [Function unknown]
- USA300HOU_RS09375: hypothetical protein
- ribH (USA300HOU_RS09385): 6,7-dimethyl-8-ribityllumazine synthase [Coenzyme transport and metabolism]
- ribbA (USA300HOU_RS09390): riboflavin biosynthesis protein RibBA [Coenzyme transport and metabolism]
- ribE (USA300HOU_RS09395): riboflavin synthase [Coenzyme transport and metabolism]
- ribD (USA300HOU_RS09400): riboflavin biosynthesis protein RibD [Coenzyme transport and metabolism]
